anal fistula
Rattus norvegicus, Rat Genome Database disease ontology annotations

An anus disease characterized by is an abnormal connection between the epithelialised surface of the anal canal and the perianal skin.

Identifier: DOID:0060328
Synonyms: rectal fistula
Parent terms: is a rectal disease; is a Intestinal Fistula
Child terms with annotated genes: Rectovaginal Fistula (2)
Evidence codes: ISO sequence orthology

Genes annotated directly (2):
- Fgd1 (FYVE, RhoGEF and PH domain containing 1): ISO from ClinVar PMID:11093277
- Tmem208 (transmembrane protein 208): ISO from ClinVar PMID:25741868

Further genes annotated to more specific terms (2):
Alx4 Sall1
